# inositol phosphate kinase activity

Organism: Homo sapiens
Source: Gene Ontology annotations
Aspect: molecular function
Evidence codes: IEA electronic annotation

Catalysis of the reaction: inositol phosphate + ATP = inositol phosphate + ADP.

Genes annotated directly (1):
- IPMK (inositol polyphosphate multikinase): enables, IEA

Further genes annotated to more specific terms (10):
IP6K1 IP6K2 IP6K3 IPPK ITPK1 ITPKA ITPKB ITPKC PPIP5K1 PPIP5K2

Identifier: GO:0180030
Parent terms: is a kinase activity
Child terms with annotated genes: inositol-1,3,4,5,6-pentakisphosphate kinase activity (5); inositol hexakisphosphate kinase activity (8); diphosphoinositol pentakisphosphate kinase activity (5); inositol tetrakisphosphate kinase activity (2); inositol trisphosphate kinase activity (5); inositol 5-diphosphate pentakisphosphate 5-kinase activity (3); diphosphoinositol tetrakisphosphate kinase activity (3); inositol pentakisphosphate kinase activity (1)
